Disease: prion disease
Species: Mus musculus
Database: Rat Genome Database disease ontology annotations
Description: A brain disease that is characterized by brain damage resulting from the abnormal folding, clumping and accumulation of cellular proteins in the brain induced by prion proteins.
Identifier: DOID:649
Synonyms: Prion-Associated Disorders; prion disease pathway; prion diseases; Prion Induced Disorder; Prion-Induced Disorders; Prion Protein Disease
Parent terms: is a neurodegenerative disease; is a Central Nervous System Infections; is a brain disease
Child terms with annotated genes: fatal familial insomnia (3); Huntington's disease-like 1 (1); Creutzfeldt-Jakob disease (26); Gerstmann-Straussler-Scheinker syndrome (1); scrapie (18); kuru (1); Spongiform Encephalopathy with Neuropsychiatric Features (1)
Evidence codes: IAGP association of genotype and phenotype; IEP expression pattern; IMP mutant phenotype; ISO sequence orthology

Genes annotated directly (13):
- Cx3cr1 (C-X3-C motif chemokine receptor 1): ISO PMID:11870871
- Nfkb1 (nuclear factor of kappa light polypeptide gene enhancer in B cells 1, p105): severity, IMP PMID:17573907
- Notch1 (notch 1): IEP PMID:15640354
- Sod1 (superoxide dismutase 1, soluble): disease progression, IAGP PMID:23349894; IMP PMID:23349894; ISO PMID:18559949
- Bax (BCL2-associated X protein): IMP PMID:15618403
- Cebpa (CCAAT/enhancer binding protein alpha): IEP PMID:23392676
- Bcl3 (B cell leukemia/lymphoma 3): severity, IMP PMID:17573907
- Cx3cl1 (C-X3-C motif chemokine ligand 1): ISO PMID:11870871
- Ppia (peptidylprolyl isomerase A): exacerbates, IMP PMID:31181281
- Nfkb2 (nuclear factor of kappa light polypeptide gene enhancer in B cells 2, p49/p100): IMP PMID:17573907
- Prnp (prion protein): ISO from ClinVar PMID:10050890; ISO from CTD PMID:11701772
- Plaur (plasminogen activator, urokinase receptor): IEP PMID:19459212
- Plau (plasminogen activator, urokinase): IEP PMID:19459212

Further genes annotated to more specific terms (39):
- Aldh1a1 (aldehyde dehydrogenase family 1, subfamily A1)
- Atf6 (activating transcription factor 6)
- Casp3 (caspase 3)
- Casp9 (caspase 9)
- Ccl5 (C-C motif chemokine ligand 5)
- Ccr1 (C-C motif chemokine receptor 1)
- Cd209a (CD209a antigen)
- Cped1 (cadherin-like and PC-esterase domain containing 1)
- Cr2 (complement receptor 2)
- Ctss (cathepsin S)
- Eif2ak2 (eukaryotic translation initiation factor 2-alpha kinase 2)
- Galc (galactosylceramidase)
- Gm24896 (predicted gene, 24896)
- Gucy1b1 (guanylate cyclase 1, soluble, beta 1)
- H2-Ab1 (histocompatibility 2, class II antigen A, beta 1)
- Il1a (interleukin 1 alpha)
- Jak2 (Janus kinase 2)
- Klrc2 (killer cell lectin-like receptor subfamily C, member 2)
- Krt73 (keratin 73)
- Mapt (microtubule-associated protein tau)
- Mir146 (microRNA 146)
- Nefh (neurofilament, heavy polypeptide)
- Nefl (neurofilament, light polypeptide)
- Negr1 (neuronal growth regulator 1)
- Pdia3 (protein disulfide isomerase associated 3)
- Ptgs1 (prostaglandin-endoperoxide synthase 1)
- Ptgs2 (prostaglandin-endoperoxide synthase 2)
- S100b (S100 protein, beta polypeptide, neural)
- Serpina3b (serine (or cysteine) peptidase inhibitor, clade A, member 3B)
- Serpina3n (serine (or cysteine) peptidase inhibitor, clade A, member 3N)
- Slc6a4 (solute carrier family 6 (neurotransmitter transporter, serotonin), member 4)
- Snca (synuclein, alpha)
- Spp1 (secreted phosphoprotein 1)
- Srd5a3 (steroid 5 alpha-reductase 3)
- Stat1 (signal transducer and activator of transcription 1)
- Stat3 (signal transducer and activator of transcription 3)
- Stx1a (syntaxin 1A (brain))
- Tubb2a (tubulin, beta 2A class IIA)
- Ywhag (tyrosine 3-monooxygenase/tryptophan 5-monooxygenase activation protein, gamma polypeptide)
